Organism: Candida tropicalis MYA-3404
Source: Gene Ontology annotations
Aspect: biological process
Evidence codes: IEA electronic annotation

Genes annotated directly: acts upstream of or within, IEA (4):
- CTRG_00532 (uncharacterized protein)
- CTRG_00533 (threonine aldolase)
- CTRG_04972 (uncharacterized protein)
- CTRG_05994 (uncharacterized protein)

GO term: carnitine biosynthetic process
The chemical reactions and pathways resulting in the formation of carnitine (hydroxy-trimethyl aminobutyric acid), a compound that participates in the transfer of acyl groups across the inner mitochondrial membrane.
Identifier: GO:0045329
Synonyms: carnitine anabolism; carnitine biosynthesis; carnitine formation; carnitine synthesis; vitamin Bt biosynthesis; vitamin Bt biosynthetic process
Parent terms: is a amino-acid betaine biosynthetic process; is a carnitine metabolic process
